Organism: Mus musculus (genes given as human orthologs)
Source: Harmonizome dataset Allen Brain Atlas Adult Mouse Brain Tissue Gene Expression Profiles
Set type: tissue
Association: gene-tissue associations by differential expression of gene across tissues
Measurement: gene expression by in situ hybridization

High expression (421):
HIPK4, RTN1, SLC35A4, SLC17A4, POLD4, TCEAL5, TFDP1, ARHGEF28, GSTK1, PARD3B, PRKAR1B, PSMB5, SNX12, LIPN, ANKEF1, CRACR2A, GINS3, CCDC148, KCNU1, HSH2D, EFL1, ZNF395, TARM1, MAPK7, OCRL,
PODNL1, ACVR2A, EIF2AK3, CYP8B1, QTRT1, EFNA1, EIF4EBP2, CPNE6, CSTPP1, FBF1, PIBF1, CBL, IRF2BP1, GABRA2, EPB42, ROR1, AASDH, PRPF39, PKM, DR1, METRNL, HNRNPUL2, AP1S1, USP46, NR2F1,
DIO3, TMEM247, SLC9A4, PTPRC, OTULINL, A1CF, UBIAD1, MBLAC2, LYPD1, KRI1, TBC1D13, PEA15, LUZP2, PTX3, PRR3, PTBP3, NUPR2, CFAP53, NTRK3, SLC52A2, B3GNT4, MEAF6, TAS2R42, ZNF706, TBX20,
CEP55, CCN3, NPPC, SAA1, FAT1, MZB1, KLHL41, ATP6V1A, PTPRG, COL7A1, PRKCI, KCNG1, FBXL6, XPOT, KCTD6, AK5, LOC100130301, UBE2Q1, LDAF1, SMPD4, ITIH1, TNR, IL27, ACP7, SCML4,
EIF2B2, NKAIN2, FEM1A, PDZD11, FSTL3, HSPA1L, SP7, CHCHD6, PLPBP, NUDCD3, ASCC2, XPO7, WSB2, SAMD4B, ODAPH, SLC1A1, RPUSD1, USP10, SNRNP27, ZFP92, SYN2, KDELR1, RAC1, FBXO6, TECPR2,
INTS13, ZNF280B, FSD2, CLK2, ZNF777, SLITRK5, VSTM2B, PRELID2, NRAS, UIMC1, TNNI3K, LY96, ACP3, CCDC39, SLC25A44, ABCA8, TPPP2, L2HGDH, DHDH, KRAS, RNASE6, JAZF1, BRD7, BOP1, CEP152,
RNF2, LACTB, PIK3AP1, BKGD, KCTD4, PCK2, ASH1L, SUGCT, APEX1, UCMA, HRAS, TNNT3, ASGR1, C8orf34, TPM3, ZNF697, SHTN1, ULBP1, PLCZ1, GTF2H4, XKR4, AFF3, CPD, LSM12, UTP14A,
SLC30A3, STX11, PSPH, TSPAN13, PTH2R, PRSS38, IFT22, TRPC4AP, SLC9A2, SSR3, DDX54, IL13, SBSN, PXDN, CASP3, ZNF502, WRAP53, C12orf42, ZBTB10, TRARG1, TBC1D19, CCDC54, ERP27, MATN2, ZNF446,
MACC1, SLC4A10, GRHL1, SPPL3, PTPN6, STK38, YPEL1, STOM, PYY, GLOD4, TRIM45, TMEM121B, GARIN5A, COMMD4, FFAR2, ZKSCAN8, SMO, TBCCD1, ZNF316, TFPT, ACTL6B, ALCAM, NIFK, PIM2, THRA,
PADI6, MSC, FBXO45, MED10, BCL2L2, NXNL1, MED24, PTRH2, GABRA3, POMK, XRCC6, NKAP, LRRN4CL, YAP1, ACSS3, BCDIN3D, LMO7, RAB43, GPRIN1, DDHD2, NFU1, SOX6, GALK2, AP5M1, ARFGAP3,
NUP43, CD40, FCRL1, SBDS, MSTN, PPP1R15B, LPCAT3, FBXO16, ELK1, SEC63, MPDZ, AK9, CNOT1, TIMP2, HDAC4, FNDC3A, SLC25A22, HDAC1, APOM, CELF5, ARHGEF5, CYP3A5, MED23, HACE1, RNF10,
THBS3, RASGEF1A, MRPL44, RILPL2, HPCAL4, GORASP1, TPP1, POGLUT2, MACROD2, SLC75A1, FILIP1, RNF130, DNAJC10, CAV2, PLSCR3, BMP3, TEX10, FBXL16, DPY30, MINDY2, CSRNP2, SLC39A1, TRAPPC6B, UGT2B10, LRRIQ1,
MMADHC, MPV17, LCMT1, LRFN4, RCOR1, KIF23, TBC1D12, AFG3L2, C6orf141, RADX, SLC2A10, ILF2, CABLES1, MBTD1, CRTC2, DMC1, ATP2B4, WDR13, VTI1B, RTP4, PDK1, MORC2, PDCD4, PTGES3L, C11orf97,
RAPGEF4, MPHOSPH6, ODAD3, PCSK9, SYT17, PIF1, NPM2, ZNF469, NEURL4, DHX30, SORBS2, CREB3L4, ZC3H18, PLXND1, ERLEC1, ARHGDIA, LIMA1, ASTN1, B4GALT3, MIOS, RYK, KCTD14, NLRP4, HIC1, USP1,
MACIR, IFT38, SH3PXD2A, SHMT1, ARSA, NMT2, SPG11, EPM2A, C5orf52, GPS2, TAF11, UEVLD, TRUB1, BMP4, MXD4, BNIP1, MDC1, SERPINA6, MIS12, WARS2, ZCCHC3, AMBRA1, CDKN2A, PRR23A, CCDC169,
HOXD4, CFAP251, CYBA, LHFPL1, CELSR2, TAS1R2, FGF2, LY6H, LPAR3, TRPM8, MCEMP1, LGI1, STARD7, EEF1E1, LANCL2, RCVRN, ABCE1, AKIRIN1, ILKAP, SLIT3, FAM149B1, PRKCQ, MYO9B, DCBLD2, URI1,
CCHCR1, KLHL42, OTOA, PRR12, CAMK2D, JMJD4, CEP95, AP3M2, ZDHHC7, RMND1, SLC68A1, PCDH19, PPFIA2, RCC1L, PPP2CA, STX12, PECR, SLC2A3, MYOG, DZIP1L, SHPK

Low expression (686):
DNAJC5B, CYP2R1, PEX13, OR10J5, MYF5, ZSCAN5B, AWAT2, CLDN7, TDRD1, TRIP6, CLDN12, RBM27, GP2, FAM169A, TSHB, KLK6, SCRN2, ITPR3, TNNT1, PIR, PRSS41, STK33, LDLRAD3, SLC39A2, RBM48,
STK24, SCGN, CYB5D1, CYP27A1, LRRC3C, MGST2, COX7B, UBE2U, GAREM2, ING1, LOC101928991, TMX3, ZNF251, LPO, ZNF567, FANCC, GLRA1, TRIM6-TRIM34, OR13A1, IL4I1, PIP4P2, HIVEP1, SLC38A2, SEC24C, SAMD3,
PRDX1, RIPPLY2, PLAAT1, KCNJ8, FAM162B, BCL6B, NR1H2, PCDHB2, PAQR7, ESYT1, SLC39A13, OR3A3, MCM8, METRN, SHC1, OR10Q1, GBE1, MYO1A, PEX7, RGS9BP, TSTD2, LPAR6, MICB, C6orf120, MSANTD3,
CRBN, APLN, CLDN22, COL11A2, RNF13, GULP1, PLEKHG1, GRPEL2, SIAH1, TTPA, UAP1, MAP3K10, HOXA10, TPRA1, RAB37, ZIC5, GSR, SHCBP1, PTAR1, CHCHD3, DENND4B, COXFA4L2, ANXA5, PLA2G2D, CFH,
UTF1, CLCA4, MIER1, LCP2, NCOA4, SCNM1, ZNF444, HCN4, PDCD1, SERPINB7, ADAMTS7, HEPACAM, PHACTR4, ITGB1, UROD, SLU7, CCDC61, EMC8, FGF18, HADHB, GNB3, SMARCD2, CHPF, DRAXIN, LCT,
MUL1, SYT15, SPSB2, PCBD1, ACBD3, PRPSAP2, GPR139, PTGFR, RASSF4, NOG, CLEC10A, GPR37L1, TSC22D3, RNF8, GDF2, LILRB4, IRF7, PIGH, CASQ2, DNMT3B, OR1L6, GPR183, DUSP3, DEPTOR, SNX19,
PGLYRP2, CPEB2, TMEM250, KIF13A, FBXO17, NBAS, OR9Q1, RIPK2, SLC23A2, PTGER1, SNRPD1, SLC6A13, TCF7L1, SFXN5, PMP22, GATA2, CAPN2, SORBS3, ART3, C11orf52, A4GALT, CLEC5A, INPP5A, LGI3, HAL,
FRS3, BLOC1S4, PRND, GALNT12, IAH1, NIPSNAP2, PACSIN2, TMBIM4, EDN1, DDR1, CCR4, ZCRB1, PLD5, PKNOX1, ENDOG, KRTDAP, KCNIP4, SFR1, ARHGEF10L, AIG1, KBTBD3, NKAIN4, CTSV, RIMOC1, NRIP2,
COASY, DLST, TMEM200A, SPATA3, LPAR1, NDUFAB1, NEURL2, OPALIN, MB21D2, GOLPH3, REG3A, SYNGR4, PROM2, SCN1A, SLC35E2B, ZFHX4, HADH, ACSL3, UBE2V2, ALDH5A1, IL5, GLRA4, HAS2, C1QL4, KCTD8,
ZKSCAN5, GRM6, ERMARD, MUM1, FNBP1, DDX11, LINGO4, AIFM1, NTN4, SERPINB1, SEMA7A, PTGDS, SLC9A8, ZIC3, PLP2, ADSS1, SLAIN2, GOLGB1, MIF4GD, TSACC, PSAT1, PCDHGB3, KYAT1, TST, AZIN2,
ABCA12, PPP1R14D, MAP2K7, USF3, FADS6, AMDHD1, SESTD1, MIEF2, GZMH, NR1D2, AKAP12, TMEM89, SUFU, TMEM181, WNK1, KNTC1, CFL2, CMPK2, GEM, FRMD4B, THNSL1, PLCXD2, CIB1, MYL9, GRHL2,
BEND5, CWF19L2, SNAPC4, CNTN6, GPHB5, OR51E1, KCNJ10, KIF5A, SUCLG1, IMPDH1, COLEC12, OXA1L, TRIM31, CEBPG, TCHP, CHCHD10, SHROOM4, NT5C3A, JUP, SLC18A2, ADAMTSL3, VSIG10L, TPRKB, DPEP2, NUP54,
DUSP2, SLC12A3, VWF, BEAN1, AUH, MS4A7, ITGA3, TCIRG1, ABCC4, CHAT, PLCB4, ANGPT4, OR52B4, DNAH7, STK36, CACNA2D2, INAVA, SLC26A3, ADGRF4, CLUH, KRTCAP3, PLIN4, SOD3, EIF5, CD164L2,
ALPI, TSPAN8, NUDT4, TIRAP, AHNAK, HVCN1, GJB1, IL15RA, CASP9, PKN3, GLI2, ANKRD34B, GTF2A1, MRGPRX1, FAM163A, PAPOLB, CDT1, IL40, FREM2, DIP2B, FRYL, SNX14, TUBB1, SEMA3D, SUSD1,
MMP2, OIP5, FBXO33, TLCD3B, MRPL13, ODF4, PALS2, CABYR, OTOP3, OPLAH, HOGA1, SALL4, TSPAN12, LRRC20, OR4E2, SRPRB, PIK3CA, ZNF827, MRPL24, PHETA2, PUDP, MXD3, CD93, LHFPL6, C14orf93,
HORMAD1, CCDC184, FKBP9, C20orf141, MYRF, TM9SF4, SMC6, ARHGEF10, ARHGAP12, KLRG2, PRRX2, UBE2J1, GXYLT1, TIFA, UFSP2, RCAN2, RAB21, PSMB9, FMO3, ACSF3, ZBTB5, CD3G, PANX2, OCIAD1, GGCT,
PGM3, FAM217A, TAOK2, MEIS3, HIP1R, LEPROTL1, CD14, HDAC8, LY6G6C, EPB41L3, SIRT1, SLC8B1, RFT1, MRC1, COLEC11, ELOVL1, G6PD, EMC10, PNPLA5, NIPA2, SNAPIN, GOLIM4, CACNA2D3, RND2, TVP23A,
NMRAL1, FCHSD1, NUS1, UFC1, CDH12, SLC11A2, AFAP1, LSP1, CAVIN4, H1-6, ESAM, PSMG2, CARMIL1, RTTN, SLC20A2, HJURP, SYDE1, CCL1, PTCHD4, MRGPRG, C9orf152, ONECUT1, TKTL2, ZBTB7A, AMTN,
PLOD1, UGT8, GEMIN7, RECQL5, CCDC97, KCNQ1, CCP110, GRIP2, IL5RA, MYBL1, ITM2A, CLIC4, FAN1, PSENEN, CLPB, PCDHB11, PPA1, AGTRAP, ISL1, ACTR5, OR6N1, FGFBP3, ZFP30, ZMYM4, TTC36,
SLC9D1, ARRDC5, RAB31, PLCB2, PCYT2, LIPM, RAD9A, UCK2, DNAJC19, KCNH8, KMT2A, IK, DSCC1, NFIA, EDIL3, CDH20, CD82, RACK1, UBE2E2, ZNF608, SYT3, FBXO3, HPSE, GADD45B, PIAS2,
MRPL1, LRRC10B, SORD, SCAF11, GNGT1, ACYP2, KCNMB2, GJC3, PAQR8, ADAM11, DCUN1D5, IDUA, SERPINF1, DNMT1, TRAF4, PPP1R14A, RENBP, MITD1, LY6G6D, SLC25A27, SAT1, ARHGEF40, HAUS1, KLHL9, PLCD1,
DCDC1, SEMA4C, FNDC5, RIN2, ARHGEF1, HOXB2, SPINT4, CLTRN, SELENOP, LRCOL1, MRPS11, FOXR1, DDIT3, NIPAL4, NTAQ1, PCGF2, TDRD7, C9orf50, SERINC5, EPAS1, CORO6, OSGEPL1, IL6ST, RELA, TIMM8A,
GSX1, FBXO32, DOCK11, NFYC, LRRC71, CREB3L2, ZNF276, PIP5KL1, HIGD1A, SMC1A, GLUL, ITFG2, ABHD10, ALDH1L1, ZMYM5, SLC39A14, MRPS15, ZAN, TCF21, TBC1D15, CHRNA3, ZIC1, PCDHB8, RAB44, DDX47,
TPCN2, TMEM61, OR52L1, NOD1, FAM114A2, CCL11, SCAMP1, TTYH2, CDK2AP2, EPHB1, LPAR5, FITM1, OSBPL7, ZMAT4, PPY, CLDND2, RIC3, LRCH1, RAB4A, P2RX6, STAB1, UCK1, SLC26A1, DDT, CFAP107,
PHF5A, PDCD6IP, MAP4K2, GAB1, SEPTIN7, NAA30, SLC9B2, RASSF9, MTSS1, SHLD1, MBNL1, IL10RA, TBC1D23, LONP2, PLEKHH1, MRPL19, SMPDL3A, ELMOD3, MARK4, NSMAF, CADM3, SLC28A3, DBX1, S100A1, WDHD1,
PARP12, LYZ, SENP5, INKA1, UBXN7, CDR2L, NHERF1, INSL6, RPL28, KLK14, HELQ, HOXA5, TTC7A, MCAM, RAD50, FSIP2, KLF2, GRAMD2B, TJAP1, BCL2L1, MS4A3, P3H4, ABCC2, MOG, SEC24A,
TNFSF13B, IMMP2L, FA2H, RTL8C, SBK3, NSD2, CERS2, CKAP2L, MID2, SOS2, HUS1, PRDM11, LIN7C, CRYAB, EXOC2, GATM, CLDN11, PRIM1, GSTO1, AVIL, MCMDC2, DENND5B, PPP2R5B, SGK1, CCN2,
FAM170A, MOBP, CPXM1, ADAMTSL4, ASPA, SEPTIN4, ARFGEF3, TMEM192, TPST2, DCAF8, OR52H1

Gene list: mantle zone of LAP
